Organism: Homo sapiens
Source: Alliance of Genome Resources disease annotations
Evidence codes: IAGP association of genotype and phenotype

Associated genes (1):
- PDX1: implicated, IAGP

Disease: pancreatic agenesis 1
A pancreatic agenesis characterized by intrauterine growth retardation that has material basis in homozygous or compound heterozygous mutation in the PDX1 gene on chromosome 13q12.
Identifier: DOID:0061003
Synonyms: PAGEN1
Parent terms: is a autosomal recessive disease; is a pancreatic agenesis
